# sequence-specific mRNA binding

Organism: Arabidopsis thaliana
Source: Gene Ontology annotations
Aspect: molecular function
Evidence codes: IBA biological aspect of ancestor; IDA direct assay

Binding to messenger RNA (mRNA) of a specific nucleotide composition or a specific sequence motif.

Genes annotated directly (7):
- EMB3123 (PPR containing protein): enables, IDA PMID:24047899; IBA
- ERF1-3 (eukaryotic release factor 1-3): enables, IBA
- ERF1-2 (eukaryotic release factor 1-2): enables, IBA
- AT1G52620 (Pentatricopeptide repeat (PPR) superfamily protein): enables, IDA PMID:28332713
- ERF1-1 (eukaryotic release factor 1-1): enables, IBA
- AT3G18680 (Amino acid kinase family protein): enables, IDA PMID:30409856
- AT3G46870 (Pentatricopeptide repeat (PPR) superfamily protein): enables, IDA PMID:24047899

Further genes annotated to more specific terms (4):
AT4G13530 AT5G18130 AT4G10080 AT3G03870

Identifier: GO:1990825
Parent terms: is a mRNA binding
Child terms with annotated genes: mRNA base-pairing post-transcriptional repressor activity (4)
